mmu-miR-203-3p
Mus musculus, RegNetwork

Targets (771):
1110065P20Rik, 4921539E11Rik, 4930524B15Rik, 5031439G07Rik, 6030498E09Rik, A1cf, A930018P22Rik, Abce1, Abhd14a, Abhd18, Abl1, Ablim3, Acbd3, Aco2, Actl11, Actl6a, Acvr2a, Adam23, Adamts15, Adamts5, Adamts6, Adcy9, Adgrg2, Adgrl1, Adk,
Adprhl1, Afap1l2, Aff1, Aff4, Agap1, Ahr, AI593442, AI837181, Akap6, Akip1, Aldob, Amot, Ankrd13b, Ankrd52, Anp32a, Anp32e, Antxr2, Anxa3, Ap1s2, Ap2b1, Apc, Aph1b, Api5, Apool, Appl1,
Arf2, Arfgef3, Arhgap1, Arhgap12, Arhgap42, Arhgef3, Arid1b, Arid2, Arl13b, Arsb, Arsj, Asah2, Asph, Atf2, Atf3, Atf6, Atg14, Atp1b4, Atp2b1, Atp2b2, Atp5mc3, Atp5pf, Atxn3, Avl9, Azin1,
B3galt2, B3gnt5, Banf1, Bard1, Bbx, BC031353, BC032203, BC067068, Bcas1, Bcl11b, Bcl7a, Bmal1, Bmi1, Bmper, Bnip2, Bola3, Bpifb4, Bptf, Brcc3, Btbd3, Btbd7, Cab39, Cacna2d1, Cacnb4, Cadm2,
Camta1, Caprin1, Capza1, Capza3, Cask, Cav1, Cbl, Cblif, Cbx5, Ccdc178, Ccdc30, Ccdc83, Ccnc, Ccnd1, Ccng1, Ccnj, Ccny, Ccser1, Cd28, Cd2ap, Cd36, Cdc14b, Cdh10, Cdh17, Cdk13,
Celf2, Cep128, Cep170, Cfap45, Champ1, Chd2, Chd9, Chm, Chst2, Chst7, Cilk1, Cited2, Clasp2, Clcn3, Clock, Cluh, Cnot7, Cnst, Cntfr, Col17a1, Col22a1, Col4a1, Col4a4, Col5a2, Colgalt2,
Cops7b, Cracd, Crb2, Creb1, Creb5, Crebrf, Crebzf, Crk, Csmd3, Csn2, Csnk1a1, Csrnp2, Ctcf, Ctdspl2, Ctsk, Cul1, Cxadr, Cxcl3, Cxxc4, Cyp19a1, Cytip, D430041D05Rik, Dad1, Dars1, Dcaf1,
Dcaf10, Dcp1a, Dcp2, Dcun1d3, Dcx, Ddx6, Derl2, Dgcr2, Dgkb, Dgkz, Dhx40, Dio2, Dio3, Dis3, Dkk2, Dlc1, Dlg5, Dlx5, Dnajb11, Dnm1l, Dnm3, Dnmt3a, Dnmt3b, Dpf2, Dpm1,
Dpy19l3, Dr1, Drd1, Dusp19, Dynlt1b, Dyrk1a, Ebf3, Edn1, Ednra, Egln1, Eif4e, Eif5a2, Elk1, Ell2, Elovl6, En2, Epc2, Epha6, Esr1, Ets2, Etv1, Exoc8, Eya4, Fam135a, Fam168a,
Fam184b, Fam76b, Fam78b, Fat1, Fbn1, Fbxo11, Fbxo28, Fbxo43, Ferry3, Fgf16, Fgf7, Fjx1, Fkbp1b, Fkbp5, Fmr1, Fndc3a, Fosl2, Foxa1, Foxg1, Foxk1, Foxk2, Foxp2, Fshr, Fstl1, Fstl5,
Fyco1, Fyn, Gabarapl1, Gabra1, Gabra6, Gabrb3, Gad2, Galnt12, Galnt13, Gbe1, Gda, Gdap1, Get1, Glcci1, Glce, Gli3, Glrb, Gls, Gnao1, Gng10, Gpatch1, Gpatch2l, Gpm6b, Gpr101, Gpr180,
Gpr85, Grem2, Grhl3, Gskip, Gxylt1, H3f3a, Hadhb, Hand2, Hbegf, Hcar1, Hcar2, Hcrtr2, Hdx, Herc2, Hif1a, Hipk1, Hipk4, Hnrnpa2b1, Hnrnpl, Hnrnpr, Hnrnpul2, Homer1, Hook3, Hoxa1, Hoxd8,
Hs2st1, Hsd11b2, Htr2c, Hycc2, Id2, Id4, Ift122, Igfbp5, Ikzf2, Ikzf4, Il12b, Il1rap, Il24, Ina, Insig1, Insyn2b, Irs4, Isl1, Itsn1, Josd1, Kat6a, Kat6b, Kcmf1, Kcnc1, Kcnq5,
Kctd9, Kdf1, Khdrbs1, Kif2a, Klc4, Klhdc10, Klhl24, Kpnb1, Krt1, Krt35, Lamp2, Larp4, Lasp1, Lats2, Lcor, Lcorl, Lgi2, Lgr5, Limch1, Lims1, Lin7a, Lnx2, Lpo, Lpp, Lratd1,
Lrp2bp, Lrp4, Lrrc28, Lrrcc1, Lrrtm2, Luzp1, Lyn, Lyzl1, Mab21l3, Macir, Mafb, Mafk, Magi1, Mamdc2, Map2k4, Map3k1, Map3k13, Map3k7cl, Map4k3, Mapk10, Mapk9, Mapre1, Mapt, Matcap2, Mbd6,
Mblac2, Mbnl1, Mbnl2, Mbnl3, Mcf2, Me3, Mecp2, Med1, Med14, Mef2c, Megf11, Met, Mettl8, Mex3c, Mgat3, Mical2, Mien1, Mindy2, Mlf1, Mllt3, Mnat1, Mocos, Morf4l2, Mrps22, Msi2,
Mtpap, Myef2, Myoz2, Myzap, Naa30, Naa50, Nalf1, Nbea, Ndrg3, Ndst3, Ndufa8, Necap1, Nedd4l, Negr1, Nelfa, Neto2, Nfat5, Nfia, Nfib, Nfil3, Nid1, Nipa1, Nkrf, Nlk, Nln,
Nmnat2, Nova1, Npas2, Npas4, Npr3, Nr2f2, Nsdhl, Nsg1, Nudt11, Nufip2, Numbl, Nup54, Nxph1, Ociad2, Ogfrl1, Olfm1, Olig3, Onecut2, Osbpl7, Osbpl8, Otc, Ovol1, Pafah1b2, Palmd, Pamr1,
Pan3, Pappa2, Parp8, Pbrm1, Pcbp2, Pcdh10, Pcdh17, Pcdh19, Pclo, Pcnp, Pcsk2, Pdap1, Pdgfra, Peli2, Phex, Phf12, Phf14, Phf19, Phf2, Phf21a, Phip, Phlda3, Phldb1, Pigf, Pigh,
Pitpnb, Pitx2, Plaa, Plagl2, Plcb1, Pld2, Plekhg3, Plekhh2, Plk2, Plpp3, Pnpla8, Postn, Ppm1b, Ppm1d, Ppm1e, Ppp4r4, Pramel3a, Pramel3c, Prdm13, Prickle2, Prkacb, Prkag2, Prkca, Prkcb, Prkg1,
Prl7a1, Prpf19, Prps2, Psd3, Psme4, Pspc1, Psph, Ptges3, Pth, Ptp4a1, Ptpn3, Ptprb, Ptprd, Ptprg, Ptprj, Ptprk, Pxn, R3hdm1, Rab14, Rab39b, Rab8b, Rabgef1, Rai2, Ralb, Ran,
Rap2a, Rapgef4, Rarb, Rassf10, Rbbp6, Rbm25, Rbm26, Rbm47, Rbmxl2, Rc3h2, Rev1, Rftn2, Rfx7, Rgs7bp, Rhbdd1, Rhoq, Rictor, Rin2, Riok3, Rit2, Rlim, Rnf144a, Rnf34, Rnf38, Rngtt,
Robo1, Rpgrip1l, Rspo1, Rundc3b, Runx1t1, Rwdd2a, Sar1a, Saxo6, Scfd1, Scin, Scn1a, Scrib, Scube2, Sec24a, Sec24d, Sec62, Selenot, Sema3a, Sema4g, Sema5a, Sema6a, Sema6d, Senp8, Septin3, Sertad4,
Sestd1, Setbp1, Setd7, Sez6l, Sfrp1, Sfrp2, Sgk3, Sh2b3, Sh3d19, Shh, Sik1, Skp2, Slc12a2, Slc12a4, Slc12a6, Slc17a5, Slc17a6, Slc1a2, Slc22a23, Slc24a2, Slc25a23, Slc28a3, Slc32a1, Slc35b3, Slc39a10,
Slc39a9, Slc4a4, Slc7a14, Slco1a6, Smad1, Smad3, Smarca1, Smoc2, Snai2, Snap91, Snn, Snrnp27, Snw1, Socs3, Socs5, Socs6, Son, Sos1, Sostdc1, Sox13, Sox30, Sox6, Sp2, Sp4, Spag9,
Sparc, Spdya, Spen, Spice1, Spire1, Sptbn1, Sptssa, Spty2d1, Sra1, Src, Srsf1, Ssbp3, St8sia3, Stac2, Stag1, Stard3nl, Stau1, Steap1, Stk3, Strip1, Stx16, Stxbp6, Sub1, Susd6, Syncrip,
Synj1, Synj2, Szrd1, Tada1, Tada2a, Taf5, Taok1, Tardbp, Tasp1, Tbcel, Tbk1, Tcf4, Tead1, Teddm1b, Tes, Tesk1, Tet1, Tex21, Tex55, Tfdp2, Tgfb3, Thap12, Thoc2, Thsd7b, Tial1,
Tlcd5, Tmed8, Tmem100, Tmem101, Tmem248, Tmem255a, Tmem33, Tmem72, Tmod2, Tmprss11a, Tmtc2, Tnc, Tnfrsf25, Tnks, Tnpo1, Tnrc6a, Tnrc6b, Tomm7, Tox3, Traf3, Trim33, Trim71, Trp63, Trps1, Tsc22d1,
Tsc22d2, Tsc22d3, Tsen15, Tshz1, Ttc3, Ttl, Tusc2, Twf1, Twsg1, Txlng, U2surp, Ubap2l, Ube2n, Ubr1, Ubr3, Ubxn8, Ugcg, Ugp2, Upf2, Usp18, Vapa, Vav3, Vcan, Vcf1, Vdac3,
Vipas39, Virma, Vstm2l, Wdr47, Wdr72, Wrnip1, Wtap, Wwp1, Xiap, Xk, Xrn2, Ythdc2, Ythdf3, Ywhaq, Zbed4, Zbtb7b, Zcchc14, Zcchc8, Zdbf2, Zdhhc20, Zeb2, Zfand6, Zfc3h1, Zfhx4, Zfp148,
Zfp212, Zfp236, Zfp281, Zfp282, Zfp292, Zfp326, Zfp462, Zfp532, Zfp608, Zfp652, Zfp654, Zfp704, Zfp879, Zic3, Zmat3, Zmpste24, Zmym4, Zmynd11, Znrf3, Zranb2, Zup1
